Porokeratosis 7, Multiple Types
Rattus norvegicus, Rat Genome Database disease ontology annotations

A rare skin disorder characterized by one or more annular plaques with a surrounding raised horny border that spreads centrifugally. Variants of porokeratosis have been described that differ in morphologic shapes, distribution, and clinical course. However, several families with expression of more than one variant of porokeratosis among members, and individuals expressing more than one variant, have been reported, suggesting that the distinctions among these variants may be artificial. Multiple types of porokeratosis (POROK7) are caused by heterozygous mutation in the MVD gene on chromosome 16q24. (OMIM)

Identifier: DOID:9000411
Synonyms: multiple types of porokeratosis 7; MVD-RELATED CONDITION; POROK7
Parent terms: is a porokeratosis
Evidence codes: ISO sequence orthology

Genes annotated directly (1):
- Mvd (mevalonate diphosphate decarboxylase): ISO from OMIM; ISO from ClinVar PMID:25741868
